commissural neuron differentiation in spinal cord
Gallus gallus, Gene Ontology annotations

The process in which neuroepithelial cells in the ventral neural tube acquire specialized structural and/or functional features of commissural neurons. Commissural neurons in both vertebrates and invertebrates transfer information from one side of their bodies to the other through the midline. Differentiation includes the processes involved in commitment of a cell to a specific fate.

Identifier: GO:0021528
Parent terms: is a cell differentiation in spinal cord; is a central nervous system neuron differentiation
Aspect: biological process
Evidence codes: IBA biological aspect of ancestor; IDA direct assay; IEA electronic annotation

Genes annotated directly (1):
- DRAXIN (dorsal inhibitory axon guidance protein): involved in, IDA PMID:19150847; IBA; IEA
